Atelosteogenesis type II
Homo sapiens, Orphanet rare diseases and associated genes

A rare, lethal perinatal bone dysplasia characterized by limb shortening, normal sized skull with cleft palate, hitchhiker thumbs, distinctive facial dysmorphism and radiographic skeletal features, caused by mutations in the diastrophic dysplasia sulfate transporter gene.

Identifier: ORPHA:56304
Parent terms: is a Mesomelic and rhizo-mesomelic dysplasia; is a Pierre Robin syndrome associated with bone disease; is a Multiple congenital anomalies/dysmorphic syndrome-intellectual disability; is a Genetic multiple congenital anomalies/dysmorphic syndrome-intellectual disability; is a Sulfation-related bone disorder

Associated genes (1):
- SLC26A2 (solute carrier family 26 member 2): disease-causing germline mutation(s), PMID:20301493
